Taurocholic Acid
Homo sapiens, Harmonizome dataset CTD Gene-Chemical Interactions

A bile acid taurine conjugate of cholic acid that usually occurs as the sodium salt of bile in mammals. (Chemical Entities of Biological Interest Ontology, CHEBI_28865)

Link: http://ctdbase.org/detail.go?type=chem&acc=D013656
Set type: chemical
Association: gene-chemical associations by manual literature curation
Measurement: association by literature curation

Genes (47):
- SLC10A1 (solute carrier family 10 member 1)
- ICAM1 (intercellular adhesion molecule 1)
- SLCO1B3 (solute carrier organic anion transporter family member 1B3)
- MPO (myeloperoxidase)
- CCNE1 (cyclin E1)
- CFTR (CF transmembrane conductance regulator)
- CXCL2 (C-X-C motif chemokine ligand 2)
- PNLIP (pancreatic lipase)
- SLC22A8 (solute carrier family 22 member 8)
- CEL (carboxyl ester lipase)
- ABCC1 (ATP binding cassette subfamily C member 1 (ABCC1 blood group))
- ABCC2 (ATP binding cassette subfamily C member 2)
- CASP9 (caspase 9)
- ABCB1 (ATP binding cassette subfamily B member 1)
- SLCO1A2 (solute carrier organic anion transporter family member 1A2)
- SLC22A6 (solute carrier family 22 member 6)
- ABCB4 (ATP binding cassette subfamily B member 4)
- CASP3 (caspase 3)
- ABCA8 (ATP binding cassette subfamily A member 8)
- MYC (MYC proto-oncogene, bHLH transcription factor)
- CASP8 (caspase 8)
- AKT1 (AKT serine/threonine kinase 1)
- SLC10A2 (solute carrier family 10 member 2)
- CAV1 (caveolin 1)
- BCL2 (BCL2 apoptosis regulator)
- ABCC3 (ATP binding cassette subfamily C member 3)
- NOS2 (nitric oxide synthase 2)
- IL6 (interleukin 6)
- KL (klotho)
- FGFR4 (fibroblast growth factor receptor 4)
- CAV2 (caveolin 2)
- SLCO1B1 (solute carrier organic anion transporter family member 1B1)
- SQSTM1 (sequestosome 1)
- EGR1 (early growth response 1)
- CYP7B1 (cytochrome P450 family 7 subfamily B member 1)
- CCND1 (cyclin D1)
- NR1H4 (nuclear receptor subfamily 1 group H member 4)
- APOA1 (apolipoprotein A1)
- BNIP3L (BCL2 interacting protein 3 like)
- MAPK3 (mitogen-activated protein kinase 3)
- SLC19A1 (solute carrier family 19 member 1)
- TNF (tumor necrosis factor)
- STAT1 (signal transducer and activator of transcription 1)
- HGF (hepatocyte growth factor)
- MAP1LC3B (microtubule associated protein 1 light chain 3 beta)
- ABCB11 (ATP binding cassette subfamily B member 11)
- STAT3 (signal transducer and activator of transcription 3)
